Organism: Mus musculus
Source: Rat Genome Database disease ontology annotations
Evidence codes: IMP mutant phenotype; ISO sequence orthology

Genes annotated directly (3):
- Apoe (apolipoprotein E): severity, IMP PMID:10998083
- Il6 (interleukin 6): treatment, ISO PMID:8432613
- Tlr9 (toll-like receptor 9): IMP PMID:17785831

Further genes annotated to more specific terms (11):
Chit1, Cxcl15, H2-Aa, H2-Ab1, Ifngr1, Ifngr2, Il23a, Irak3, Lcn2, Plac8, Trem1

Disease: Klebsiella Infections
Infections with bacteria of the genus KLEBSIELLA.
Identifier: DOID:9003828
Synonyms: Klebsiella Infection
Parent terms: is a Enterobacteriaceae Infections
Child terms with annotated genes: rhinoscleroma (2); Klebsiella pneumonia (9)
